kinesin i complex
Homo sapiens, Harmonizome dataset COMPARTMENTS Text-mining Protein Localization Evidence Scores

A complex of two kinesin heavy chains and two kinesin light chains. (Gene Ontology, GO_0016938)

Set type: cellular component
Association: protein-cellular component associations from automated text-mining of biomedical literature
Measurement: association by text-mining

Genes (34):
- JAKMIP1 (janus kinase and microtubule interacting protein 1)
- COA8 (cytochrome c oxidase assembly factor 8)
- KLC3 (kinesin light chain 3)
- SYBU (syntabulin)
- KIF5C (kinesin family member 5C)
- KIFC2 (kinesin family member C2)
- KIF5B (kinesin family member 5B)
- KLC2 (kinesin light chain 2)
- RBM8A (RNA binding motif protein 8A)
- KIF1C (kinesin family member 1C)
- DCTN1 (dynactin subunit 1)
- ODF1 (outer dense fiber of sperm tails 1)
- MAGOHB (mago homolog B, exon junction complex subunit)
- MAGOH (mago homolog, exon junction complex subunit)
- APLP2 (amyloid beta precursor like protein 2)
- RACGAP1 (Rac GTPase activating protein 1)
- COPB2 (coat protein complex I subunit beta 2)
- ECT2 (epithelial cell transforming 2)
- KIF4A (kinesin family member 4A)
- KRT4 (keratin 4)
- KCNC1 (potassium voltage-gated channel subfamily C member 1)
- STAU1 (staufen double-stranded RNA binding protein 1)
- SPAG9 (sperm associated antigen 9)
- KCNA5 (potassium voltage-gated channel subfamily A member 5)
- PSEN1 (presenilin 1)
- KIF3A (kinesin family member 3A)
- DCTN2 (dynactin subunit 2)
- CENPE (centromere protein E)
- KIF11 (kinesin family member 11)
- MYO6 (myosin VI)
- NTF3 (neurotrophin 3)
- SMAD4 (SMAD family member 4)
- GSK3B (glycogen synthase kinase 3 beta)
- MYO5A (myosin VA)
